# mesenteric lymph node

Organism: Homo sapiens
Source: Harmonizome dataset TISSUES Text-mining Tissue Protein Expression Evidence Scores
Set type: tissue
Association: protein-tissue associations from automated text-mining of biomedical literature
Measurement: association by text-mining

Nodes that lie at the root of the mesentery, receiving lymph from parts of the small intestine, cecum, appendix, and large intestine; they comprise three groups: the juxtaintestinal, central superior, and inferior mesenteric lymph nodes. (BRENDA Tissue and Enzyme Source Ontology, BTO_0000767)

Genes (254):
CD79A CD4 ITGAE FOXP3 MADCAM1 IL4 IL10 IL2 TNF IGHV1-2 CCL25 ITGAM RDH11 SELL THY1 CCR7 TGFB1 CD86 KLHL27 LTBR NELFCD MPO LTB TLR4 CD5
IL5 IL1B CD40 TLR2 CTLA4 IL6 RAG2 CD69 GIMAP5 ALB TRAC CD44 CD80 CD19 GLS GLYCAM1 TLR5 SIRPA GLS2 CCR6 IL17A TLR9 TBX21 PIGR ITLN2
RGL1 MYD88 GIMAP4 PTPRC PIGK CD276 CSN1S1 ITGA4 CXCR3 NOD2 CS GIMAP1 PRNP TSPO CCR5 CCL21 CX3CR1 LY75 TK1 BAG5 CD8A GIMAP6 ALDH1A2 CD1D GIMAP7
LTA HLA-B ICAM1 CD68 RAG1 IL27RA REG3G MIF CCL19 GATA3 TSLP FUT7 DNTT ALYREF CXCL10 GIMAP8 CXCR5 OCLN SH3GL1 G6PD CCL22 TNFSF4 AFF2 RTP1 ITGAL
LYZ PID1 CCR3 CD3E IGIP ANGPTL4 CCL20 BATF3 SOD2 PHB2 HSPH1 GOT2 ALPG ALPL TJP1 ALPP CCT7 IL1A CSF2 OR10A4 IL3 GPX5 XPNPEP1 GPX4 DNAJA4
CD207 SELP GPX1 RPS19BP1 TLR1 GOT1 VCAM1 CD79B LPAL2 SH2D3C PIH2 IL7R IL13 AHR ACTA1 LTF PTBP2 TNFRSF18 IL25 PGLYRP4 CD47 CDH1 BTNL2 PIGB THAP3
IL12A CXCR6 TREM1 STAB2 SST IL2RA SDCBP INS CXCL9 IL23A TNFSF13B LONP1 GJB6 SPRR2A IFNG ARPC2 GZMB CCL2 IGLV9-49 ICOSLG CDH3 CNR2 NVL CCR9 ARMC9
IL12B AICDA SLC11A1 PTGS2 CALCOCO2 HK1 GCG GBP2 STAT1 DEFA4 CRP TMX1 CD8B MUC2 DAPK2 CCL17 VIP EDA ACAT1 NKX2-3 CASP3 MBP TCHH PIGG NLRP10
TNFRSF13C CRTAM MPEG1 BIN3 CD40LG FTL IL17F IFNA1 CD83 NT5E IL1R1 FCRL4 FLT3LG FTH1 STAT4 COL13A1 CR1 RASSF2 CXCL1 PRF1 IFNAR1 IGHG1 PACSIN1 CHST2 RYR2
PIGA MARK1 CYP1A1 SIGLEC10 EMCN SPON2 NFKB1 LCK POFUT1 LRRC32 TNFRSF1A CDS2 INSM2 DEFA1B CCL1 CD300A PGLYRP3 CDSN PPARG ACKR3 RORC CHST4 CD24 ADA H1-10
FABP1 DEFA1 CEMP1 KLRB1
